Madrasin
Homo sapiens, Probes & Drugs

Targets (10):
- RORC (RAR related orphan receptor C): biochemical pActivity 5.42
- MAPT (microtubule associated protein tau): biochemical pActivity 6.05
- RAB9A (RAB9A, member RAS oncogene family): biochemical pActivity 5.9
- LMNA (lamin A/C): biochemical pActivity 5.15
- NPC1 (NPC intracellular cholesterol transporter 1): biochemical pActivity 6.15
- CLK1 (CDC like kinase 1): cellular pActivity 4.7
- HTT (huntingtin): biochemical pActivity 4.45
- NPSR1 (neuropeptide S receptor 1): biochemical pActivity 4.9
- XBP1 (X-box binding protein 1): biochemical pActivity 6.8
- ALDH1A1 (aldehyde dehydrogenase 1 family member A1): biochemical pActivity 5.1
